Organism: Homo sapiens
Source: ChEA3 tissue library, adipose
Content: genes co-expressed with the factor in samples of this tissue

Co-expressed genes (300):
MAGED2, DSTN, POLDIP3, FMO1, COL4A5, COL11A1, TSC22D3, FIBIN, MAGEL2, TSPYL4, UBE2H, NPTN, MSX2, EPHA7, DTX3, KLF5, TRIM62, KDELR1, EDNRA, YTHDF2, MAP1LC3B, SLC39A7, CNPY4, WASL, GLT8D1,
APH1A, PCDHA2, ENDOD1, TAF7, MTCH1, GJA1, NBR1, TRIM9, PI15, FLRT3, RBM46, ZCCHC3, WLS, ASPN, BEX4, NBL1, LHX8, UBE2Z, SLC2A12, SMO, ARMC12, SPTSSA, ERCC3, PCDHB2, SULT1E1,
PEBP4, PIP4K2C, BMP1, APP, PCDHB10, NT5C2, PURG, MBTPS1, TRAM1L1, CDC50A, CHMP4B, SERP2, CNTN5, DLX1, HNRNPA0, FZD2, MAN1C1, GNAS, NPR2, WDR6, ARMCX3, PRKCI, PCDHA12, SLC39A1, COL21A1,
UBQLN2, SLC41A3, FAM3C, MPZL1, IGFBP4, CD82, JOSD1, MAB21L2, PFN2, OMD, CTXN1, GSPT2, GGT7, SLC16A13, TIMP2, C4B, NR2F2, SMPDL3A, UBE2Q1, ROR2, COL1A2, CYP21A1P, MMP23A, MARVELD1, RRAGA,
USP21, FRZB, MEF2B, ARMCX2, NID2, CYP1B1, CCDC190, RAB1A, TFG, LINC03040, SLC4A11, PCDHA3, CSRP1, ATP6AP1, GLYR1, LAPTM4A, IGFBP2, RP11-1166P10.1, TM2D2, GRIA3, GPR107, DKK2, TTC23L, GABARAPL2, DPYSL3,
AMH, SRSF8, S100A5, TMEM248, DKK3, ERP29, ADRA1B, KCNK1, COL8A2, ATXN7L3B, KLHL38, FKBP1B, MAB21L1, RPL15, PHF13, MATCAP2, CMBL, PTGDS, ACTG2, SHISA4, TRAM1, B4GAT1, NKAIN4, ARHGAP23, UNC119B,
LEPROT, ZSCAN1, STK36, PAPLN, BBS4, CHPF, COL8A1, PITPNA, ZMAT3, TMEM150A, TSNAXIP1, STARD3NL, ERLEC1, RTL8B, NR2F1, CD9, IL17D, ACTR10, ACTA2, TMEM9, COL1A1, FNBP1L, DNAJB9, C4A, CDIPT,
SH3BGRL, GPAT4, BLMH, PRSS35, ZBTB26, TEAD3, MATN3, ANTXR1, TPRA1, MMP23B, INPP1, BBS1, SDF4, TMEM50A, CYTH3, AAMP, SMOX, PLCH1, C1orf198, SMARCA1, YIPF3, SDF2, FHL2, NAP1L3, TSPAN9,
ATF6B, TPRG1L, FRMD7, MANBA, SLC16A11, PKD2, TBPL1, PAWR, ENY2, HMGN1, UBFD1, TGFB2, DLX2, MTPN, SSR4P1, ARL1, RAB10, GPR62, PCDHA11, YY2, MMP11, CALD1, RAB14, PALLD, MST1P2,
BDH2, ATXN7L3, PCDHGC3, KIAA1755, RP11-326A19.5, SPEG, CCDC8, UBE2B, STX5, DENND2B, MAGED1, PPP1R1C, TMEM9B, SLC39A13, PKIB, SEPTIN7, POGLUT2, RAB6A, PRKAB2, HNRNPH2, ACVR1, CLDN15, GNL1, MRFAP1, PHC2,
PTTG1IP, PPP2CA, CTBP2, TMEM79, DDR1, AL049829.1, NLRP2, TCEAL1, EXTL2, SCG2, TMED9, MFGE8, SLC35B3, RNF7, CHTF8, TCTN3, RBM15B, EDIL3, LCNL1, ZNF385B, GPX8, BUD13P1, RAB9B, MORF4L1, INHA,
CYB561A3, AC068134.10, P3H2, CACNA2D4, SALL1, OBSL1, EMC7, NONO, B3GALNT1, SORCS2, MAGEF1, MORN4, CSNK1D, OPN3, UBE2E3, MFAP1, UNC45A, PIK3R2, HSF2, NEK9, SMARCE1, GALNT10, CACNA1H, TMEM198, POFUT2

Transcription factor: TSC22D1 (TSC22 domain family member 1)
